# cytoskeletal adaptor activity

Organism: Gallus gallus
Source: Gene Ontology annotations
Aspect: molecular function
Evidence codes: IBA biological aspect of ancestor; IEA electronic annotation

The binding activity of a protein that brings together a cytoskeletal protein (either a microtubule or actin filament, spindle pole body, or protein directly bound to them) and one or more other molecules, permitting them to function in a coordinated way.

Genes annotated directly (3):
- BICD1 (BICD cargo adaptor 1): enables, IEA; IBA
- CEP57 (centrosomal protein 57): enables, IBA
- INSC (INSC spindle orientation adaptor protein): enables, IBA

Genes annotated directly: enables, IEA (7):
BAIAP2, ADD2, ANK1, WIPF1, BICD2, MAP1A, MICALL1

Further genes annotated to more specific terms (6):
- ACTR1A (ARP1 actin-related protein 1 homolog A, centractin alpha)
- DCTN2 (dynactin subunit 2)
- HIP1 (huntingtin interacting protein 1)
- HIP1R (huntingtin interacting protein 1 related)
- JUP (junction plakoglobin)
- PALM (paralemmin)

Identifier: GO:0008093
Parent terms: is a protein-macromolecule adaptor activity
Child terms with annotated genes: cytoskeletal protein-membrane anchor activity (6)
